ZNF778 (zinc finger protein 778)
Homo sapiens, TransmiR v3, ChIP-seq

Level 1: binding at a predicted promoter (8):
- hsa-mir-4793
- hsa-mir-1237
- hsa-mir-10401
- hsa-mir-4485
- hsa-mir-6724-1
- hsa-mir-12136
- hsa-mir-7-3
- hsa-mir-3648-1
